histone H3K23ac reader activity
Homo sapiens, Gene Ontology annotations

A histone reader that recognizes a histone H3 acetylated at lysine 23.

Identifier: GO:0140118
Parent terms: is a histone H3 reader activity
Aspect: molecular function
Evidence codes: IDA direct assay

Genes annotated directly (1):
- TRIM24 (tripartite motif containing 24): enables, IDA PMID:21164480
